Organism: Homo sapiens
Source: Enrichr library COMPARTMENTS Curated 2025
Set type: proteins located in a subcellular compartment
Resource: https://compartments.jensenlab.org/Search

Genes (168):
MRPS22, RPL37A, MRPS30, MRPL45, MRPL32, RPL26, RPL8, RPL27, RPL12, MRPL24, RPS27A, RPS29, MRPS18A, RPS11, MRPL57, MRPL43, MPV17L2, RPS4Y2, RPS7, UBA52, RPS20, MRPL51, RPL15, MRPS34, MRPL11,
MRPS14, MRPS33, RPS27, RPLP1, MRPL39, RPL31, RPL22, RPS24, MRPL36, RPL7L1, RPS13, MRPS31, RPL23A, MRPL52, RPL39, MRPS16, RPS3A, RPS3, RPS16, RPL36AL, RPS25, RPL37, RPL36A, MRPL50, MTERF4,
MRPS23, MRPL17, MRPL20, RPS8, DHX29, MRPL9, RPL7, DLGAP3, RPS18, RPS27L, RPL18A, MRPS18B, MRPL30, MRPL53, RPS4Y1, RSL24D1, MRPL47, RPS19, MRPS21, RPL13A, MRPL12, MRPL41, RPL21, MRPL15, RPLP0,
MRPL46, MRPL37, MRPL23, MRPS9, MRPL48, RPSA, MRPS35, RPS23, MRPL42, RPL36, RPS21, MRPL34, MRPL3, NSUN3, RPL23, RPL7A, MRPL18, MRPL1, MRPS26, MRPL38, RPL3, RPS4X, CHCHD1, RPL6, MRPL4,
RPS15, MRPL58, RPL29, FAU, MRPS2, RPL32, RPL4, RPL38, RPS26, RPL5, RPL19, MRPS10, RPL11, RPL30, MRPS5, RPS15A, MRPL16, EIF2A, MRPL19, GADD45GIP1, MRPL35, NSUN4, MRPL54, RPL35, RPL34,
MRPL21, MRPS6, RPS2, MRPS24, MRPL44, MRPS11, RPS14, RACK1, MRPS18C, RPS28, MRPS17, RPL28, RPL10A, PTCD3, RPS17, MRPL33, RPL26L1, RPL10L, MRPL55, RPL35A, RPS9, RPS5, RPS6, RPL18, MRPS27,
RPL27A, MRPL40, RPL9, RPL3L, RPS12, MRPS7, AURKAIP1, RPL41, RPLP2, MRPL10, MRPL49, MRPL13, RPS10, MRPS15, MRPL14, RPL14, RPL39L, MRPS25

Gene list: RIBOSOMAL SUBUNIT
